Gene list: Angelman syndrome
Species: Homo sapiens
Database: Enrichr library Rare Diseases GeneRIF ARCHS4 Predictions
Set type: genes associated with a disease
Resource: https://www.ncbi.nlm.nih.gov/gene/about-generif

Genes (200):
ADAM11, ADAM22, ADCY1, ADGRB2, ADGRL1, AGAP1, AK5, AKAP6, ANK2, APBA1, APBA2, APBB1, APC, APLP1, ARHGAP21, ARHGEF9, ARNT2, ASPNAT, ATCAY, ATP1A3, ATP2B2, ATP2B3, ATP8A2, ATP9A, B3GAT1,
BRSK1, BRSK2, BSN, C14orf132, CACNA1B, CACNB4, CACNG7, CADM2, CADM3, CAMK2A, CAMK2B, CDK5R1, CELF3, CEND1, CHD5, CHN1, CLASP2, CLIP3, CORO2B, CPLX2, CTNNA2, CTNND2, DCLK1, DIRAS1, DIRAS2,
DLG2, DLG4, DLGAP1, DNAJC6, DNM1, DNM3, DOCK3, ENC1, ENO2, EPB41L1, FAIM2, FAM131B, FAM163B, FAM168A, FBXL16, FRRS1L, GABBR1, GABRG2, GALNT17, GDI1, GNAO1, GRIA2, GRIN1, GRIN2A, GRIN2B,
HCN1, HECTD4, HPCAL4, IDS, INPP5F, JPH3, JPH4, KALRN, KCNA2, KCNC1, KCNC2, KCNJ9, KCNQ2, KCNQ3, KCNT1, KIF1A, KIF1B, KIF3C, KIF5A, KLC1, LGI3, LMTK3, LONRF2, LSAMP, MAP1A,
MAP2, MAPK8IP1, MAPK8IP2, MAPT, MAST1, MCF2L, MTCL2, MTURN, MYO5A, MYT1L, NAPB, NCAM1, NCDN, NCS1, NDRG4, NFASC, NMNAT2, NPTXR, NRXN1, NRXN2, NRXN3, NSG2, NYAP1, OLFM1, PACSIN1,
PAFAH1B1, PCLO, PDZD4, PEX5L, PHACTR3, PHF24, PHYHIP, PIANP, PNMA2, PNMA8A, PNMA8B, PPFIA2, PPP2R2B, PPP2R2C, PREPL, PRRT2, PSD, PSD3, PTPN5, PTPRD, RAB3A, RAB3C, RAB6B, RIMS3, RP3-403A15.5,
RP5-1187M17.10, RPH3A, RTN1, RUNDC3A, SCAMP5, SCD5, SCN2A, SCN2B, SCN3B, SCN8A, SEPTIN3, SHC3, SLC12A5, SLC17A7, SLC1A2, SLC22A17, SLC6A1, SLC6A17, SLC8A2, SNAP25, SNAP91, SNCB, SPTAN1, SPTBN4, SRCIN1,
STX1B, STXBP1, SULT4A1, SV2A, SV2B, SYN1, SYN2, SYNGR1, SYP, SYT1, SYT11, TMEM130, TMEM151B, TMEM59L, TMOD2, TPPP, TRIM2, TTLL7, TUBB4A, UNC13A, VAMP2, VSNL1, YWHAG, YWHAH, ZNF365
